microRNA set: GO0007584 response to nutrient
Species: Mus musculus
Database: miEAA, miRWalk GO mature

microRNAs (9):
- mmu-miR-19b-3p
- mmu-miR-9-5p
- mmu-miR-26a-5p
- mmu-miR-146a-5p
- mmu-miR-149-5p
- mmu-miR-124-3p
- mmu-miR-24-3p
- mmu-miR-136-5p
- mmu-miR-7b-5p
